# secondary-alcohol oxidase activity

Organism: Rattus norvegicus
Source: Gene Ontology annotations
Aspect: molecular function
Evidence codes: IEA electronic annotation

Catalysis of the reaction: secondary alcohol + O2 = H2O2 + ketone.

Genes annotated directly (1):
- Hao2 (hydroxyacid oxidase 2): enables, IEA

Identifier: GO:0033714
Parent terms: is a oxidoreductase activity, acting on the CH-OH group of donors, oxygen as acceptor
